Gene group: STAG family (STAG)
Species: Homo sapiens
Database: HGNC gene groups
Description: References: PMID:10698974.
Identifier: HGNC group 2239

Members (3):
- STAG1 (STAG1 cohesin complex component)
- STAG2 (STAG2 cohesin complex component)
- STAG3 (STAG3 cohesin complex component)
